# Nfkb1

Organism: Rattus norvegicus
Source: miEAA, miRTarBase mature

microRNAs (2):
- rno-miR-146a-5p
- rno-miR-9a-5p
